Rela (Rela proto-oncogene, NFKB subunit) (part 2 of 7)
Mus musculus, UniBind robust binding sites

Method: ChIP-seq peaks with a well-placed motif match, within 1000 bases of a transcription start site; from most of the collection's experiments

Genes with a site, most supported first, continued:
Gm10762, Itpa, Cd93, Zfp120, Edem2, Ywhab, Zgpat, Arfrp1, Prpf6, Zc2hc1a, Mfsd8, Gm2011, Snapin, Dclre1b, Ap4b1, Gm43064, Taf13, Sass6, Trmt13, Gm29736, F3, Gm43823, Mir1956, Prkacb, Dnajb4,
Ufl1, Gne, Rnf38, Prpf4, Leprot, Spata6, Cap1, Sf3a3, Dnali1, Snip1, ENSMUSG00000059291, Fbxo42, Ubiad1, Ccnl2, Dhx15, 9230114K14Rik, Tlr6, Ccdc18, Drc10, Tpcn1, Oas2, Oas1c, Oas1b, Anapc7, Fis1,
Spdye4b, Rbak, Zfp655, Pon2, ENSMUSG00000079511, Ccdc142, A430078I02Rik, Sec61a1, Gm44430, H1f8, Zfp637, Bms1, BC035044, Fgfr1op2, Ints13, Tfpt, Prpf31, Pira13, Pinlyp, Xrcc1, Megf8, 1600014C10Rik, Prr12, Zdhhc13, ENSMUSG00000108757,
Btbd1, Lrrc51, Fhip1b, Dctn5, Palb2, Bola2, Slx1b, Cd2bp2, Fgfr2, Pwwp2b, Msr1, Frg1, Fam32a, Lpcat2, Terf2, Mir7075, Ap1g1, Cfdp1, Nudt7, Cog2, Ntpcr, Zfp846, Tyk2, Gm27201, Jaml,
Topbp1, Rbm6, Map4, Cmtm6, Oxsr1, 5830454E08Rik, Steep1, Utp14a, Morf4l2, Ribc1, Smc1a, Uggt1, Stat4, ENSMUSG00000086836, Lrrfip1, Serpinb2, Edem3, 2810414N06Rik, ENSMUSG00000019865, Vta1, Bclaf1, ENSMUSG00000069713, ENSMUSG00000112766, Gopc, ENSMUSG00000112433,
Ndufs7, Adat3, Scamp4, Scyl2, 1500026H17Rik, Gm47669, Rlig1, Cs, ENSMUSG00000084280, Mgat1, Zkscan6, Rab34, Poldip2, Vma12, Slfn9, Ccl9, Tubd1, Rps6kb1, ENSMUSG00000085586, ENSMUSG00000093004, Lasp1, Pgap3, Ormdl3, Dnajc7, Stat5a,
Ifi35, Arhgap27, Cybc1, Asxl2, 1110002L01Rik, Rsad2, Rps7, Cbll1, Gm29541, Immp2l, Pole2, Gm47545, Arid4a, 3110056K07Rik, Dcaf5, Zkscan3, H4c4, Gfod1, ENSMUSG00000097375, Ubqln1, ENSMUSG00000114372, Polk, Cert1, Utp15, Plpp1,
Selenok, Pbrm1, Gnl3, Fdft1, Retreg1, Pabpc1, Pycr3, Parp10, Enthd1, Pacsin2, ENSMUSG00000086424, Tbc1d22a, Mapk11, Senp1, ENSMUSG00000097150, Arf3, Cox14, Gm49517, Prkdc, Mcm4, Mzt2, P2rx6, Lrrc74b, Tfrc, Cox17,
ENSMUSG00000095464, Tmem39a, Trmt10c, 4930453N24Rik, Psmg1, Snx9, Stub1, Itpr3, Snrpc, Def6, Rgl2, Slc39a7, Rxrb, Gm20427, Hspa1b, H2-T24, Trim26, Ppp1r11, 4930542M03Rik, Gm20517, Bysl, Med20, Adgre4, Ndc80, Mettl4-ps1,
Fez2, Socs5, Esco1, Wdr36, Sra1, Slc35a4, Apbb3, Dcp2, Pggt1b, Commd10, ENSMUSG00000117588, Cndp2, Ahnak, Incenp, Ms4a6b, D930032P07Rik, Cdc37l1, Minpp1, Gm54639, Tnks2, Hhex, Hps1, Gm16244, Add3, 4930426L09Rik,
Pip4k2a, Nelfb, Ndor1, Tmem203, Tor1b, Zbtb34, Zeb2, Acvr1, Erich2, Erich2os, Itgav, Kbtbd4, Ndufs3, ENSMUSG00000075020, Prrg4, ENSMUSG00000099470, Ciao1, Tmem127, ENSMUSG00000001768, Nsfl1c, Fkbp1a, Bcl2l1, Rab5if, Ctsa, Neurl2,
Mocs3, Dpm1, ENSMUSG00000093752, Rae1, Pde7a, Slc7a11, Noct, Pbxip1, Prkab2, Mov10, Cyb561d1, Prpf38b, S1pr1, Gm9889, Ap1ar, Gm43653, Dapp1, Trmt10a, Mttp, Fubp1, Usp45, Pigo, Mutyh, Toe1, Taf12,
Rcc1, Zbtb40, Spen, Lzic, Nmnat1, ENSMUSG00000106269, Dthd1, Ociad1, Ythdc1, Wdfy3, ENSMUSG00000106492, ENSMUSG00000086047, Suds3, Arpc3, Chchd2l2, Fbxo24, Spacdr, Snx8, Rac1, Calu, Ahcyl2, 2210408F21Rik, Vmn1r4, Snrnp27, Rab43,
Arl6ip5, Srgap3, Gm44081, Lrtm2, Gm44000, Gm19434, Strap, Rpl28, U2af2, Gm45133, Zfp28, Clptm1, Akt2, Uba2, AW146154, Gm20449, Zfp175, Gtf2h1, Hps5, Uevld, Iqgap1, P2ry2, Rps13, Gm44777, Tnrc6a,
Oat, Dock1, Mrgpre, LTO1, Nsd3, ENSMUSG00000110127, Zfp930, Zfp869, Gm45778, Rad23a, Dhps, Mt2, Slc12a4, Smpd3, Tirap, Sorl1, Lrrc49, Bcl2a1a, Plscr1, Trf, Mrpl3, Plcd1, Lyzl4, Wdr45, Gm45208,
Dock11, Mtm1, Flna, F8, Ncoa2, Ppil3, Nif3l1, Aamp, Sp110, Gm16094, Capn10, Ddx18, Nuak2, Ppp1r12b, Xpr1, ENSMUSG00000049881, Rasal2, Gm6345, Ifi209, ENSMUSG00000089429, Rrp15, ENSMUSG00000097784, Tatdn3, Nsl1, Gm20655,
ENSMUSG00000111108, Pldi, Dnmt3l, Ap3d1, Dot1l, Nedd1, Metap2, Cradd, Cep290, Tmtc3, Gm15666, Mon2, Il23a, Rpl41, Prorsd1, ENSMUSG00000085165, Psme4, Rhbdf1, Rnf145, Shmt1, Cd68, Zmynd15, Slc25a11, Rnf167, Ube2g1,
Phf12, Supt6, Sdf2, Adap2os, ENSMUSG00000109297, Gm11534, G6pc3, Smarcd2, Ddx5, Gna13, Abca8a, Gm18726, Pnpla8, 9330151L19Rik, Gm49383, Sipa1l1, Vash1, Vipas39, Atxn3, Gm20604, Wars1, Wdr25, Cinp, ENSMUSG00000082396, H4c12,
B230219D22Rik, Zfp729a, ENSMUSG00000114923, Rasa1, Aggf1, Gm41043, Mier3, Gm15287, Saysd1, ENSMUSG00000115523, Ddhd1, Gm49256, Mettl3, Ngdn, Phf11d, Mtmr6, Lrp12, Zc3h3, Zbed4, Mcrs1, 1700120C14Rik, Cbx5, Ciita, Hira, Mrpl40,
A930003A15Rik, ENSMUSG00000099233, Gm49598, Ncbp2, Ncbp2as2, Zfp148, ENSMUSG00000116840, Gm15591, Rcan1, Gm21926, Tulp4, Fam120b, Gm50275, ENSMUSG00000117575, Rps18, Vps52, Gm50336, H2-DMb2, Nelfe, Skic2, ENSMUSG00000092219, Sema6b, Tnfaip8l1, Micos13, Gm49887,
Clpp, ENSMUSG00000117442, Ppp1r21, Sting1, Phax, Aldh7a1, Pias2, Haus1, Zfp407, Tbc1d10c, Ppp1ca, Gm50251, Gm50230, Rbm4, Rab1b, Mark2, Zbtb3, B3gat3, Gm50324, Ostf1, Nmrk1, Gm50310, ENSMUSG00000080678, Btaf1, Dnmbp,
Lzts2, Acsl5, Casp7, Grk5, Csf2ra, Vim, Thnsl1, Traf2, Tbc1d13, Tor1a, ENSMUSG00000087187, Psmb7, Gm13481, Tnfaip6, Upp2, Ppig, Arhgap1, Zfp408, Pax6, Fmn1, ENSMUSG00000085448, Anapc1, Mkks, Slx4ip, Gm56450,
Dstn, ENSMUSG00000087433, Asxl1, 2500004C02Rik, Gid8, Gyg1, Ttc14, Supt20, Ift80, 6430573P05Rik, Msto1, Zbtb7b, Pex11b, Gm42957, Lrif1, Tmem167b, Gm43097, Agl, Snx7, Pdlim5, 4930480G23Rik, Nfx1, Ipp, Ago3, Rbbp4,
Zbtb8os, Zcchc17, Snrnp40, Tmem200b, Gm50475, Syf2, Ddost, Mrto4, Emc1, Tnfrsf9, Icmt, Prr14l, Slc75a1, Acox3, Gm42507, Hnrnpd, Git2, Prkab1, P2rx7, Vps33a, Rilpl2, Limk1, Bcl7b, Zcwpw1, Gm15411,
Rfc3, ENSMUSG00000106734, Gm38294, Gimap6, ENSMUSG00000081872, Gm17034, Htra2, Aup1, Mxd1, Sec13, Dcp1b, Mlf2, ENSMUSG00000030337, Gm43982, Mill2, Egln2, Gm10640, Zfp715, Josd2, Ptov1, Gm39043, Ccdc90b, Arrb1, Pgap2, Tmem9b,
4930431P19Rik, Psma1, Zfp764l1, Zfp688, Bc1, Gtf2e2, ENSMUSG00000049476, ENSMUSG00000054247, Tnks, Wwc2, Uba52, Snx20, Nutf2, ENSMUSG00000110586, Slc7a6os, Prmt7, Nfat5, Mlkl, Gm16237, Srpra, Foxred1, Slc37a2, Gm48081, ENSMUSG00000110747, Gm37842,
Imp3, Tcf12, Qars1, Fyco1, Il13ra1, Arhgap4, Fundc2, Prrg1, Ogt, Pgk1, Bard1, Cops9, Ubxn4, Ptgs2, Ptgs2os, Glul, Teddm2, Mir8114, Tor1aip2, Mettl13, Ccdc181, Tomm40l, ENSMUSG00000091993, Akt3, ENSMUSG00000101746,
Ahctf1, ENSMUSG00000073486, Acbd3, ENSMUSG00000097416, Aig1, Abracl, Eif4ebp2, Slc19a1, Pwp2, Arid3a, Cactin, Ncln, Tdg, Ric8b, Fbxo7, ENSMUSG00000097692, Bltp3b, Glipr1, Zc3h10, Cpeb4, Nhp2, Bacc1, Derl2, Mis12, 1700016P03Rik,
Synrg, Trim25, Ankrd40, Mrpl10, Lrrc46, Hspb9, Tmem101, Jmjd6, Mettl23, Dock4, Zfp277, Gm47096, Arhgap5, Plekhg3, Mir5135, Exd2, Cox16, Gm47943, Ahsa1, ENSMUSG00000106561, Psmc1, Serpina3g, Ccnk, Setd3, ENSMUSG00000053499,
H3c6, E2f3, Exoc2, ENSMUSG00000056257, Eci2, Zfp759, Clptm1l, Arb2a, Gm47920, Hacl1, Btd, Gm49387, Styx, Mir5131, Pnp2, Abhd4, Sap18, Mir3077, Rnaseh2b, Extl3, Zc3h13, Abcc4, Lmbrd2, Skp2, Myo10,
Gm19510, ENSMUSG00000101132, Gm37042, Samm50, Selenoo, Wnt10b, Wnt1, Lmbr1l, Tuba1b, ENSMUSG00000116223, Tfcp2, Cdip1, Pmm2, Tmem186, Ube2v2, Ppil2, Eif4a2, Il1rap, Osbpl11, Hacd2, Parp9, Dtx3l, Atp6v1a, Gm26369, Cmss1,
D16Ertd472e, Tiam1, Cchcr1, Tcf19, Adgrf1, Ppp4r1, Gm20703, Gemin6, Ccny, Fam13b, Lars1, Ap3s1, Atg12, Nedd4l, Slc66a2, Trmt112, Mir6993, Ccdc86, Mrpl16, Gcnt1, Taf5, Mir8090, Echdc3, Gm37851, Bmi1,
Carlr, Enkur, Wdr5, Nup214, Hspa5, Arpc5l, Mettl5, ENSMUSG00000085735, Emc7, Arhgap11a, Gpr176, Gm29010, Polr1b, Snrpb, Kif3b, Raly, Stau1, Spata2, Ube2v1, Cass4, Rtf2, LOC118568483, Ppp1r3d, Fam217b, Serp1,
Eif2a, Gm15417, Vps72, Prune1, Gm18982, Sec24d, Stpg2, Ankrd13c, Rab2a, ENSMUSG00000081592, Ndc1, Cc2d1b, Gm12743, Foxd2, Foxd2os, Dynlt4, AU040320, Ncdn, ENSMUSG00000087575, Mir700, Sdhb, Pik3cd, Aurkaip1, Qdpr, Lcorl,
ENSMUSG00000105459, Tmem156, Stap1, Mthfd2l, ENSMUSG00000104576, Atp2a2, Abhd11, Zscan21, Tnrc18, Sem1, Sdhaf3, Gm26774, Akr1b8, Abcg2, Nfu1, Gm5112, ENSMUSG00000082691, Clcn4, Mir5620, Atp10a, Det1, ENSMUSG00000108791, Snora3, 1110004F10Rik, Cln3,
Apobr, Mcmbp, Dhcr7, Arhgef7, Agpat5, ENSMUSG00000087981, Snord13, Wrn, Gm8077, Gm15889, Cmtm3, E2f4, 2810013P06Rik, Gm26397, Tomm20, Cwc15, Fdx2, Gm49373, Septin7, ENSMUSG00000111167, Ddx6, Gm24646, Snupn, Man2c1, Man2c1os,
Map2k1, Atosa, Elovl5, Cox7a2, Tent5a, Prss50, Als2cl, Tmie, Clasp2, Gpkow, Mir5617, Eif2s3x, Vcpip1, Gm39590, Wdr75, Gm37535, Mars2, Bzw1, Cd28, Atic, Gm37931, ENSMUSG00000102721, Mir6353, Gm38130, Ilkap,
Dbi, 3110009E18Rik, Etnk2, Pla2g4a, Rgl1, 4930523C07Rik, ENSMUSG00000104111, Creg1, Cd84, Psen2, Gm38358, Gm48614, Gm48843, ENSMUSG00000110938, Map3k5, Zbtb24, Lmnb2, Hmg20b, Dohh, Igf1, Dram1, Spic, Gns, Gas2l1, Nudcd3,
A730071L15Rik, Gm12094, Rars1, Irgm2, ENSMUSG00000080912, Slc16a13, Bcl6b, Cxcl16, Xaf1, ENSMUSG00000105756, Mir212, Mir132, Srsf1, Gm11508, ENSMUSG00000085578, 4833417C18Rik, Snx11, Cbx1, Med1, Stat3, Ubtf, Fmnl1, Taco1, ENSMUSG00000085255, Map3k3,
Slc25a19, Recql5, Sap30bp, Sec14l1, Syngr2, Gm20708, Bahcc1, Hectd1, Mipol1, Prps1l3, Gm49654, Gm48242, Gm48585, Golga5, Ddx24, Syne3, Exoc3l4, Mplkip, ENSMUSG00000089131, Secisbp2, Higd2a, Nop16, B4galt7, Ctsl, Zfp874a,
Gm38307, Zfp58, Tcstv6a, Sec24c, Polr3a, Dnah1, Gm49217, Tmem273, Oxa1l, Cpap, Kpna3, Pbk, Rb1, Epsti1, Naa16, Stk24, Selenop, Polr2k, Gm8705, Tbc1d31, Lrrk2, Zfp385a, Parn, ENSMUSG00000098652, AA914427,
Comt, Dnajb11, Tbccd1, Dlg1, Lrrc58, Timmdc1, ENSMUSG00000097896, Gm2349, Ifnar2, Ets2, Scaf8, Cep43, Gm7072, Prss30, Pdpk1, Rpl10a, Gm49889, Pi16, Bag6, 9130008F23Rik, Sh3gl1, Crem, Zfp35, Slc39a6, Elp2,
Gm41693, Ppp2r5b, Gm50343, Cd5, Gm5692, Acta2, Lipa, Lcor, Zdhhc6, Vti1a, Prpf18, Mrc1, Dnajc1, Fubp3, Tanc1, Timm10, Qser1, Inafm2, Snrnp200, 1810024B03Rik, Bub1, Ckap2l, Gm14023, Gm25703, Mcm8,
Trmt6, Gm26165, Gm11688, Pygb, Top1, Slco4a1, C030034L19Rik, Gm5150, Nceh1, Gpr160, Dnajc19, Lxn, Gm24150, Ppid, Tmem154, Pygo2, Ctss, Hipk1, ENSMUSG00000088016, I830077J02Rik, Vav3, Rtca, Gm9408, ENSMUSG00000081504, ENSMUSG00000083979,
Hacd4, Gm12708, Oma1, Pdzk1ip1, Szrd1, Pramel12, Miip, Fv1, Gm37153, Abcf2, 2900005J15Rik, Gm19619, G3bp2, Mrps18c, Helq, Gm43511, Chek2, Hscb, Tchp, Orai1, ENSMUSG00000106555, Dhx37, Tmem248, Gm6598, ENSMUSG00000106691,
Styxl1, Mdh2, ENSMUSG00000087248, Rbm28, ENSMUSG00000099068, Arhgap25, ENSMUSG00000108120, Trnt1, Tada3, Gm44331, C1rl, Ptms, Cops7a, Tapbpl, Gm43635, Ap2s1, Clasrp, Cic, Psmd8, Grwd1, ENSMUSG00000110020, Gm44752, Igf1r, Gm21057, Abhd17c,
ENSMUSG00000097016, Ucp2, B430319F04Rik, Ccp110, Gm21984, Nsmce4a, Lhpp, Eef1akmt2, Gm44776, Gm44784, Gm45412, Purg, ENSMUSG00000109880, ENSMUSG00000085672, Marchf1, Naf1, Psd3, Tssk6, Tmem161a, Pik3r2, ENSMUSG00000100691, Tk2, Cog4, Sf3b3, Zfp1,
Disc1, Rbm34, Kdm4d, Ppan, Zfp809, Dcps, Ubash3b, Pcsk7, Rnf214, Rab11a, Cyb5r4, Syncrip, Nmnat3, Atp2c1, Hyal2, Gorasp1, Ttc21a, Wdr13, Nox1, Nxf2, Zrsr2, Hccs, Gm15246, Lypla1, Gm37988,
Actr1b, Ercc5, Gtf3c3, Satb2, Ctdsp1, Macir, Ralb, ENSMUSG00000097113, Mr1, Acbd6, Cenpl, Dars2, Ndufs2, Ifi205, 4930488B22Rik, Ccdc28a, ENSMUSG00000096977, Gm40614, ENSMUSG00000038491, ENSMUSG00000111171, Hk1, Rnf126, Zbtb7a, Ndufa12, Galnt4,
ENSMUSG00000112544, Cpsf6, Tmbim4, Xpot, Timeless, Cdk2, Mtif2, Rufy1, Ppp2ca, 2310033P09Rik, ENSMUSG00000072898, Aldh3a2, Snord118, Phf23, Med31, 4930563E22Rik, Ankfy1, Nsrp1, Mir423, Rab11fip4os1, Smg8, Rad51c, Tex14, Mtmr4, Krt10,
Ptges3l, Eftud2, Dnaaf19, Oxld1, Ccdc137, Mcrip1, Gm47713, Dus4l, Cog5, Hbp1, Strn3, ENSMUSG00000096349, Prorp, Ppm1a, Vti1b, Gm47817, Gm48405, Heatr1, Elmo1, Zscan26, Gmnn, Gm34466, ENSMUSG00000021557, Cdc14b, Gm28557,
Zfp595, Zfp65, Tent4a, Glrx, Ap3b1, Gm9776, ENSMUSG00000097828, Cdk7, 3830408C21Rik, ENSMUSG00000114775, ENSMUSG00000114307, Gm38397, Plau, Samd8, Ghitm, Zfp219, Chd8, ENSMUSG00000115270, Ipo4, Tm9sf1, Gm49747, Mtmr9, Ccdc25, Htr2a, ENSMUSG00000088971,
Ggact, 4930594M22Rik, Spef2, ENSMUSG00000097232, Deptor, Cyth4, Nol12, Eif3l, Ano6, Tmem106c, Tuba1c, Acvrl1, Sp1, Rrn3, Bmerb1, Ifitm7, Map3k13, Senp7, Atp5po, ENSMUSG00000087190, Vps26c, Sod2, Zfp51, Gm49691, Bnip1,
BC004004, Kifc1, Ppt2, Hspa1l, Hspa1a, H2-M2, Supt3, Cnpy3, Plin3, Zbtb14, Gm49909, Srsf7, Ttc39d, Prepl, Camkmt, Iws1, Brd8, Kif20a, Chsy3, Slc26a2, Smad4, Ier3ip1, ENSMUSG00000117732, Ark2n, ENSMUSG00000056682,
Rbfa, Ndufs8, Polr2g, Papss2, Frmd4a, Celf2, Gm37520, Pfkfb3, Kyat1, Phyhd1, Gm14471, Pip5kl1, ENSMUSG00000075405, Rabepk, Fbxw2, Prkra, Selenoh, Stk35, Apmap, ENSMUSG00000109877, Dsn1, Pigt, ENSMUSG00000083436, ENSMUSG00000088229, Tbl1xr1,
Pik3ca, Gm38357, Rab33b, Gm38160, Commd2, Ppm1l, Gatb, ENSMUSG00000085527, Ube2q1, 4632404H12Rik, Setdb1, Gm43066, Lrriq3, Fpgt, Pnisr, Ndufb6, Gm26049, Tmem38b, Plaa, Efcab14, Zfp69, Hpca, Stx12, Gm13033, Gm13006,
Hp1bp3, Gm13645, Armc10, Dnajb6, ENSMUSG00000053121, Gm10463, Ablim2, Cpeb2, Anapc4, Tlr1, Ube2k, Mob1b, Tfip11, Sh2b3, Gm43752, Chchd2, Nsun5, Mepce, Mblac1, Cox19, Mrm2, Nudt1, Zdhhc4, ENSMUSG00000089889, Ccz1,
ENSMUSG00000093856, Gm15739, Tfec, Garin1b, Tbxas1, Tpk1, Kbtbd2, ENSMUSG00000108080, Ppm1k, Adipor2, Ccdc77, Magohb, H2aj, ENSMUSG00000105415, Ergic2, 4732416N19Rik, Ssc5d, Fosb, Zfp180, Zfp235, Zfp108, Irgc, Ccdc97, Hnrnpl, Hcst,
Nucb1, Tsg101, Gm27252, 2900076A07Rik, Anapc15, Ipo7, ENSMUSG00000087621, Pik3c2a, ENSMUSG00000108461, Uqcrc2, Gm45112, ENSMUSG00000053358, Spns1, Tlcd3b, Zfp768, Kat8, Wdr11, Zfp511, Tubgcp2, Rab11fip1, Dusp4, Pgpep1, Ap1m1, Prmt9, Gm7418,
Ddx19b, Itgb1, Casp1, ENSMUSG00000111856, Aplp2, Pafah1b2, Ddx10, Npat, Atm, Fbxo22, Gm16759, Tpm1, Gm37879, Lrrc1, ENSMUSG00000099094, Plscr4, Kif9, Klhl18, Pdcd6ip, Cmc1, Gm17399, Sacm1l, Gm2774, Praf2, Gm8522,
Med12, Piga, Snhg6, Ccdc150, Ankrd44, Maip1, Tyw5, ENSMUSG00000093956, ENSMUSG00000093843, Smarcal1, ENSMUSG00000099204, Inpp5d, Gm15373, Kif21b, Gm15850, Tsen15, Gm37010, Gm7804, Sde2, Mia3, ENSMUSG00000092051, Serinc1, Mcu, ENSMUSG00000071280, Psap,
Sgpl1, Hk1os, Gpx4, Midn, Fam174c, Sf3a2, Plekhj1, Polr3b, ENSMUSG00000097309, Actr6, Gm47719, Gm47718, Pold2, Ddx56, Upp1, Fancl, Rad50, Natd1, Pmp22, Stx8, Polr2a, Rpain, Nlrp1b, Tax1bp3, Emc6,
Mnt, Ccl3, Cwc25, Smarce1, Krt222, Rundc1, Gm27029, Etv4, Armc7, Ubald2, Socs3, Dtnb, Grhl1, Id2, Dnajb9, Mir5627, Mia2, Rbm25, Fcf1, Arel1, Eif2b2, Sptlc2, Trip11, ENSMUSG00000093579, Ndufb1,
Dusp22, ENSMUSG00000114585, Edn1, Nol7, Zfp169, ENSMUSG00000053181, Hk3, 1810034E14Rik, Gm47123, ENSMUSG00000044081, Rfesd, Btf3, Gm9828, Ptcd2, Mrps27, Gm15326, Pde12, Mir7672, ENSMUSG00000096052, Gm49342, Pnp, Dad1, Tinf2, Gm49067, Ift88,
Kif13b, Tbc1d4, Scel, Tgds, Mbnl2, Gm49254, Utp23, Naprt, Zftraf1, Foxh1, Commd5, Ndufa6, ENSMUSG00000097643, Gm27209, Bin2, Slc61a1, Dnaja3, Ranbp1, Trmt2a, Pigz, Gm49731, 1700007L15Rik, Polq, Spice1, Mir6367,
Son, Setd4, Zfp53, Zfp943, Zfp942, Pkmyt1, Jpt2, Wdr90, Pgap6, Gm20460, Rsph9, Ranbp3, Gtf2f1, ENSMUSG00000109739, Dennd1c, Wdr43, ENSMUSG00000117637, Pigf, Cript, Wac, ENSMUSG00000117505, Map3k2, Diaph1, Ldlrad4, Brms1,
Fibp, Pank1, Zfp518a, Mir8092, Cutc, Cox15, Hif1an, Poll, Dpcd, Sh3pxd2a, ENSMUSG00000117790, Pdss1, ENSMUSG00000069136, Edf1, Slc2a6, Ttf1, Dync2i2, Pkn3, Golga1, Mtx2, Acp2, ENSMUSG00000086206, Pex16, Fjx1, Ehf,
Lin7c, Eif3j1, ENSMUSG00000104603, Blvra, Tmem230, Shld1, Tmx4, Csnk2a1, Ahcy, Trp53rkb, Ddx27, Uckl1, Actrt3, Mir8120, Mfsd1, Fcrl1, Fcrl5, Il6ra, Gm42809, BC028528, Gm15444, ENSMUSG00000106431, Sec22b, Gm15999, Gm42941,
Stxbp3, Rwdd3, Ssx2ip, Decr1, Osgin2, Rars2, Orc3, Gm568, Erp44, Invs, Dmac1, Ifna-ps1, Tusc1, Junos, Dmap1, Elovl1, Ppcs, Zmynd12, 1700003M07Rik, Ptafr, Wasf2, Ubxn11, ENSMUSG00000106658, Crot, ENSMUSG00000099209,
Fbxl13, Psmc2, Dnajc2, Hycc1, Rheb, Il6, Babam2, Slc2a9, Fam114a1, Mir574, Ugdh, Slc30a9, Chic2, Cdkl2, Gm43592, Srrd, Hps4, Alkbh2, Mlec, Gtf2i, Pom121, Bet1, Slc35b4, Agk, Fkbp9,
Usp39, Spr, Aplf, E230015B07Rik, Rab7, Tmem43, Chchd4, Arl8b, Thumpd3, Gm43868, Ninj2, Gm44260, Gm15856, Zfp541, Bcam, Gm26600, Sptbn4, Zfp788, ENSMUSG00000108950, Chd2, Anpep, Emsy, Clpb, Lyrm1, Pdzd9,
ENSMUSG00000108935, Mettl9, Zfp771, Plekha1, ENSMUSG00000086108, 2310057M21Rik, Bet1l, Ric8a, Rplp2, Tollip, Mcemp1, Kat6a, Hgsnat, Plpbp, ENSMUSG00000091154, Gsr, ENSMUSG00000110178, Mfhas1, Aga, D8Ertd738e, Slc7a6, Ist1, Kars1, Terf2ip, Irf8,
ENSMUSG00000097812, Cwf19l2, Mmp13, Zfp558, Cbl, Nxpe1-ps, Arid3b, Snapc5, Gm37660, Slc9a9, Poc1a, Gm20661, Cx3cr1, ENSMUSG00000111792, Cul4b, Mmgt1, Idh3g, Ssr4, Pls3, Tlr13, Chmp1b2, Tent5d, Gla, Hnrnph2, Huwe1,
Rps6ka3, Eloc, D030040B21Rik, Gm16894, Tpp2, Gm28981, ENSMUSG00000088371, Gm28404, Igsf9, Gm37306, Fbxo28, ENSMUSG00000097845, Traf3ip2os1, Rev3l, Mical1, Gcc2, P4ha1, Pald1, Mcm3ap, Ybey, Washc4, Gm15663, Cand1, Gm48591, Suox,
Lif, Sertad2, Papolg, ENSMUSG00000084769, Phykpl, Nt5m, Cfap52, Pfn1, Nup88, ENSMUSG00000109715, Myo1c, Gm48467, Heatr6, Vezf1, Samd14, Zfp652, Cacnb1, Gm11629, Mettl2, Rpl38, Gprc5c, ENSMUSG00000112171, Sypl1, 4933406C10Rik, Gm24922,
Stxbp6, Fos, Gm48873, Adck1, Gm5655, Gpr65, Ifi27, Tecpr2, Larp4b, Sugct, Gm48694, Cltb, ENSMUSG00000114526, Mrpl36, Polr3g, Mblac2, Homer1, Gtf2h2, Kdg4, Tkt, Ncoa4, Gm43766, Thtpa, Lats2, Rbm26,
Efr3a, Puf60, Fbxl6, Slc52a2, Mief1, Slc25a17, Snu13, Gm20324, Nfam1, Lncppara, Pim3, Tubgcp6, Dennd6b, Tmt1a, Rsl1d1, 2610020C07Rik, Ube2l3, Thap7, Gm49785, Eif2b5, 1300002E11Rik, Ccdc191, Qtrt2, Dzip3, Zfp994,
Zfp40, Pigq, Atp6v0e, Pim1, Stk19-ps1, Nrm, Lrpprc, Hspa9, Paip2, Gm50163, Ndfip1, Pdgfrb, Fbxo38, Spink10, Aip, Eif1ad, Banf1, Vps51, Rasgrp2, Taf6l, Rfx3, Pik3ap1, Zdhhc16, Exosc1, Fbh1,
Ankrd16, Nacc2, Agpat2, Sptan1, Traf1, Gm13616, ENSMUSG00000086813, Plekha3, Slc28a2, Cep152, Secisbp2l, Idh3b, Ttll9, Gm14224, ENSMUSG00000085274, Slc17a9, Mfn1, Actl6a, Larp1b, ENSMUSG00000102510, P2ry13, Nmd3, ENSMUSG00000085956, Atp1a1, Gm43351,
2410004B18Rik, Mcoln2, Asph, Tbc1d2, Rnf20, n-R5s185, Mtap, Acot11, Hpdl, Med8, Szt2, Ppih, Exo5, Smap2, Fhl3, Yrdc, 1110065P20Rik, Ago1, 4930455G09Rik, Tardbp, Mrpl20, Krit1, Ankib1, Srpk2, Gm43386,
Fam53a, ENSMUSG00000097271, Gm9958, Gpat3, Mir5619, Spp1, Ankrd13a, Ssc4d, Fam20c, Get4, Brat1, Pdap1, Bud31, Mtif3, Tmem106b, Hipk2, ENSMUSG00000108117, Tmem176a, Tmem176b, Tigd2, Suclg1, Ino80b, Slc6a6, Il17ra, Clec4a4,
Ltbr, 9330179D12Rik, Gm44958, Ipo8, 2610017A05Rik, Pira2-ps1, Rps5, Lig1, Zswim9, Calm3, ENSMUSG00000108807, Zfp36, Lin37, Pdcd2l, Ap2a1, Bcl2l12, ENSMUSG00000087896, Trim12c, Zbed5-ps, Nucb2, Spef1l, Nadsyn1, Ikbkb, Tti2, ENSMUSG00000087266,
Yjefn3, Gdf15, Nfix, Farsa, Lonp2, Siah1a, Cpne2, Syce1l, Cox4i1, Emc8, Gm27021, Mmp1b, Maml2, Vwa5a, Oaf, Usp2, Dlat, 2300009A05Rik, Copb2, ENSMUSG00000051074, Mrps22, Twf2, Hemk1, Nprl2, Cyb561d2,
Rbm5, Ccdc51, Tma7, Cdc25a, Gm10030, Tbl1x, Acsl4, Sh3kbp1, Ap1s2, Cltrn, Mid1, Bivm, Nabp1, Hibch, Gm37760, Marco, Dars1, Glrx2, Sft2d2, Slamf7, Gm7871, Flvcr1, Hhat, Utrn, Ncoa7,
Tbc1d32, Ddx21, Gm47257, Cabcoco1, Rrp1, Appl2, Tmpo, Osbpl8, Cct2, Nup107, ENSMUSG00000112237, Stat6, Esyt1, Pym1, Zmat5, Uqcr10, ENSMUSG00000086839, Slc1a4, Acyp2, Mat2b, ENSMUSG00000082116, Hnrnph1, Zfp672, Gid4, Atpaf2,
Adprm, Sco1, Rpl26, Fxr2, Dlg4, Ywhae, Evi2b, Taf15, Hoxb4, Kpnb1, Cnp, Tmem106a, ENSMUSG00000085733, Milr1, 1810010H24Rik, Acox1, Ten1, Srp68, Exoc7, Septin9, Mrpl12, Dnmt3a, Scfd1, Wdr89, Slirp,
ENSMUSG00000079036, Ppp4r3a, D130020L05Rik, Glrx5, Trmt61a, Macc1, Idi1, Gm48574, Gm48783, B3galnt2, Tbce, Rala, ENSMUSG00000113528, H4c11, Hfe, Mylip, Atxn1, Ptch1, Ercc6l2, Gm17039, Gm28044, Zfp953, Arsk, Skic3, Map3k1,
Slc39a2, ENSMUSG00000115767, Ajuba, Mphosph8, Btf3-ps18, Nup58, Gm4240, Sub1, Emc2, Gm10373, Rad21, Taf2, Triobp, Pla2g6, Tnrc6b, Cyb5r3, Gm22818, Atf1, Smagp, Itga5, Lztr1, Ccdc50, Lnpep, Zfp598, Ergic1,
Fgd2, Cyp4f17, Cyp4f41-ps, Zfp472, Daxx, Gtf2h4, Mdc1, Cd2ap, Slc29a1, Ubr2, Treml6, Smchd1, Ercc3, Tmco6, Hars1, Hars2, Cfl1, Gpr137, Bad, Cox8a, Gm50346, Fads2, Klf9, Ifit1bl1, ENSMUSG00000117990,
Pgam1, Nmt2, Camk1d, Atp5f1c, Kin, Trdmt1, Noxa1, Ubac1, Vav2, ENSMUSG00000085463, Bbs5, Hat1, Emc4, Aqr, Gpcpd1, Abhd12, Tpx2, Dbndd2, Slc9a8, Gm20490, Fndc3b, Trim2, Ltap1, Ubap2l, Gm53012,
Rab13, S100a6, S100a11, Pi4kb, Gabpb2, Gm16740, Cdc42se1, Mllt11, Aph1a, Gstm1, ENSMUSG00000106439, Zzz3, Virma, Mms22l, C9orf72, ENSMUSG00000084828, Exosc3, Rps6, Itgb3bp, Gm25124, Tmem59, Tceanc2, Btf3l4, Ccdc163, Mmachc,
Zmym1, Ythdf2, Ube4b, Rere, Gm23405, Vamp3, Tnfrsf14, Faap20, Gatad1, Pmpcb, Fastk, Selenoi, Ppm1g, Bod1l, ENSMUSG00000085363, Grsf1, Anxa3, Gm33370, 5430416N02Rik, ENSMUSG00000098711, ENSMUSG00000098793, Gm42690, Tmem116, Mapkapk5, Gm42651,
Gm43661, Gm32585, Mospd3, ENSMUSG00000105408, Ints1, Zkscan5, Gtf3a, Fry, Mtpn, Slc37a3, Mrps33, Trbv10, Osbpl3, Gars1, Pole4, Aak1, 2610306M01Rik, Ruvbl1, Kbtbd8, ENSMUSG00000085413, Ddx47, BC049715, Gm43909, Gm44151, Map4k1,
Eif3k, Etfb, Etfbl, Gm44818, 2310002F09Rik, Akap13, Fanci, Ap3s2, ENSMUSG00000097699, Ramac, Snord14a, Gm23229, Rexo5, Eri2, Tmem219, Spn, Zfp646, Gm44850, Pnpla2, Gm16180, Elavl1, Ccl25, Tacc1, Gm45413, Brf2,
Nrg1, Borcs8, Rfxank, ENSMUSG00000079033, Kxd1, Scoc, Pkn1, Rfx1, Ccl22, Pdp2, Pde4a, Layn, Gm47957, Peak1, Snx33, Ccpg1, Pierce2, Pigb, Pigbos1, Cilk1, Cdc50a, Gm29164, Zfp949, ENSMUSG00000088955, Usp19,
Zfp445, Pim2, Gm14636, Mageh1, 9530051G07Rik, Tlr7, G530011O06Rik, Sgk3, Tsn, Tor1aip1, Usf1, Igsf8, 4933439K11Rik, Cox20, ENSMUSG00000086350, Gm31728, Tmem63a, Hsd11b1, Hivep2, Cited2, ENSMUSG00000110967, ENSMUSG00000097705, Tspyl1, Rpf2, Qrsl1,
Rtn4ip1, Micu1, Gm10778, ENSMUSG00000094523, Atp2b1, Purb, Peli1, Rps27a, Clhc1, Gm16170, Csf2, Lyrm7, Tvp23b, Zfp3, C1qbp, Gm28180, Mrps23, Socs7, Rdm1, Mir6932, Abca5, Mrpl38, Snhg20, ENSMUSG00000088529, Mir6516,
Afmid, Tk1, Csnk1d, Cmpk2, Srsf5, ENSMUSG00000112880, Foxn3, Ppp2r5c, Pfkp, Cdk13, Gm48778, Gm47460, Gm37238, Fbxw17, Sptlc1, Sfxn1, Macroh2a1, Gm47586, Gm47603, Zfp712, ENSMUSG00000114516, Zfp825, Gm49763, Trappc13, Trim23,
Shld3, Gapt, Chchd1, ENSMUSG00000097577, Tasor, ENSMUSG00000115745, Ap5m1, Exoc5, Osgep, Apex1, Ska3, Mrpl57, Trim13, Egr3, Ndfip2, Brix1, Rad1, Drosha, 6030458C11Rik, Zfp706, Gm26766, Ext1, Cpsf1, Pheta2, Dazap2,
Atg101, ENSMUSG00000093897, Mpv17l, Pdxdc1, Alg3, Eef1akmt4, Eef1ece2, Lsg1, Acap2, ENSMUSG00000086324, 1700022E09Rik, Cfap298, ENSMUSG00000116607, Gm50433, Zfp229, Zfp523, Pdxk-ps, Dxo, Whr1, Aif1, H2-T22, Gm6034, Slc25a27, Cyp39a1, Slc25a23,
Vav1, Prkce, Snrpd1, Eif1a, ENSMUSG00000076229, ENSMUSG00000117754, Gm10524, Gm50327, Pcx, Kat5, Eef1g, Apba1, Dock8, Rnls, Stambpl1, Blnk, Pi4k2a, Eno4, Cdnf, Msantd7, Hspa14, Ak8, Sh2d3c, Rpl35, Galnt3,
Gm28638, Dcaf17, Mettl8, Itprid2, Zc3h15, Cstpp1, Knl1, Rad51, Gm25857, Fahd2a, Cds2, Snrpb2, L3mbtl1, Stk4, Pcif1, Gnas, Gm37647, Dhx36, Plrg1, Etv3, Mettl25b, Isg20l2, Psmd4, Lysmd1, Scnm1,
Gm43436, ENSMUSG00000064796, Terc, Kcna3, Arln, 4933405D12Rik, Usp53, Rpl34, Gm42997, Rpf1, Zranb2, ENSMUSG00000105834, ENSMUSG00000080850, Ecpas, Rraga, Atg4c, Lrrc42, Ift25, Nrdc, Mtf1, Khdrbs1, Epb41, Snora73a, Snhg3, Rpa2,
Arid1a, Eloa, ENSMUSG00000101493, Vps13d, Dffb, Cep104, Lrrc47, Steap4, ENSMUSG00000105068, Nom1, Slc35f6, Mir5625, Zfp513, Atp10d, Nfxl1, Gm43717, Gm42803, Gm33100, Gm9484, Bmp2k, Cdc7, Fbxw8, Snrnp35, Psph, Prkrip1,
Trappc14, Gm42424, Eif2ak1, Polr1d, Pomp, Umad1, Coxfa4, Exoc4, Znrf2, Lsm5, Herc3, Il23r, Mob1a, Rpl32, ENSMUSG00000042087, Necap1, 1810019N24Rik, Ercc1, Pafah1b3, Gmfg, Mir3569, Fxyd5, Cebpg, Zfp619, Siglece,
Herc2, Gm34121, Alg8, Gdpd5, Xpo6, Sh2b1, Ypel3, ENSMUSG00000055323, Hsd3b7, Golga7, Fnta, Mak16, Acsl1, Gmip, Lsm4, Mast3, Tmem184c, Adgre5, C330011M18Rik, ENSMUSG00000074178, N4bp1, ENSMUSG00000098434, Gm15890, Pdf, Vac14,
Gabarapl2, Taf5l, Msantd4, ENSMUSG00000111540, 1700012B09Rik, Mrpl4, Prkcsh, Odad3, ENSMUSG00000110774, Stt3a, Gm26787, Gm5617, Rbm7, Neil1, Pml, Rab8b, Fbxo9, Ttk, Ip6k2, Xylb, Gm47097, 1810030O07Rik, Timp1, Rbmx2, ENSMUSG00000058932,
ENSMUSG00000088278, Zfx, Igbp1, Taf9b, Phf8, Iqsec2, Eif1ax, Cdkl5, Cox5b, Il1r2, Nemp2, Ikzf2, Armc9, Fam174a, Slc35f5, Ptprv, Ptpn7, Slc19a2, Cep170, Atf3, Rcor3, Heca, Gm48546, Gm30698, Amd1,
ENSMUSG00000111131, Msl3l2, Susd2, Pofut2, Gm10941, ENSMUSG00000112623, Rps15, Sgta, Chst11, 1810014B01Rik, Hsp90b1, Ttc41, Hal, Rap1b, Msrb3, ENSMUSG00000086522, Kics2, Slc16a7, Rbms2, Slc35e4, Pes1, Asb3, Erlec1, Ccng1, Zzef1,
Cyb5d2, Nlk, Nos2, 5730455P16Rik, Gm17268, Bcas3, Rsad1, Sp2, Wipf2, Ern1, Pecam1, Cep95, Ttyh2, ENSMUSG00000088119, Agmo, Tmx1, Jkamp, L3hypdh, Trmt5, Rhoj, Ppp2r5e, Fntb, Rad51b, ENSMUSG00000103898, Rapgef5,
Gpr137b-ps, Yae1d1, ENSMUSG00000105014, H3c10, H4c8, Gm11335, ENSMUSG00000114665, Spin1, Isca1, ENSMUSG00000089875, Zfp748, 9430065F17Rik, Fastkd3, Mtrr, Gm47210, Lgals3, Gm49307, Rnase4, Ang, Gm49086, Tox4, Rab2b, Gm49361, Mipep, Mipepos,
Ppp3cc, Tmtc4, Gm49095, Gm38341, Cpq, Vps13b, Rrm2b, Mir1907, Gm37947, Myh9, Pick1, Gm49486, Tmem184b, Gm23220, Gm49463, Sbf1, Chkb, ENSMUSG00000079242, Gm44502, Twf1, Arid2, Asb8, ENSMUSG00000097093, Rarg, Bfar,
Pphln1-ps1, Prodh, Vps8, Naa50, Cd200r4, Rpl24, Gm28037, Rwdd2b, Gart, ENSMUSG00000089525, Gpr31b, E4f1, Mapk8ip3, Jmjd8, Rab40c, Dusp1, Hmga1, Gm49774, Ring1, Mir219a-1, Gm26940, Mir219c, H2-Oa, Psmb8, Ddx39b,
Frs3, Gm21981, Myl12a, Ppm1b, 1110020A21Rik, ENSMUSG00000117414, Reep5, Taf7, Gramd2b, Lmnb1, Mppe1, BC031181, Gm50313, Coro1b, Pold4, Cdca5, Zfpl1, Fkbp2, Rtn3, Tmem138, Cyb561a3, Gm28935, Gm29946, Sorbs1, Marveld1
